Organism: Nakaseomyces glabratus CBS 138
Source: Gene Ontology annotations
Aspect: biological process
Evidence codes: IEA electronic annotation

Genes annotated directly: acts upstream of or within, IEA (5):
CAGL0G10065g CAGL0H10516g CAGL0K02783g CAGL0L08338g CAP2

GO term: mitotic actomyosin contractile ring contraction
Any actomyosin contractile ring contraction that is involved in mitotic cell cycle.
Identifier: GO:1902404
Synonyms: contractile ring contraction involved in cell cycle cytokinesis involved in mitotic cell cycle; cytokinesis, actomyosin ring contraction involved in mitotic cell cycle; mitotic actomyosin contractile ring constriction
Parent terms: is a actomyosin contractile ring contraction; is a mitotic cytokinetic process
